# constitutive heterochromatin formation

Organism: Arabidopsis thaliana
Source: Gene Ontology annotations
Aspect: biological process
Evidence codes: IBA biological aspect of ancestor; IDA direct assay

The compaction of chromatin into heterochromatin, a conformation that is refractory to transcription and in that involves the methylation of histone H3K9. Constitutive heterochromatin cannot be converted back to euchromatin, the transcriptionally-active conformation.

Genes annotated directly (4):
- VEL1 (vernalization5/VIN3-like protein): involved in, IDA PMID:20837520; IBA
- VRN5 (Fibronectin type III domain-containing protein): involved in, IBA
- VIN3 (Fibronectin type III domain-containing protein): involved in, IBA
- VEL2 (vernalization5/VIN3-like protein): involved in, IBA

Further genes annotated to more specific terms (75):
AGO4, AGO6, AT1G09320, AT1G11100, AT1G28060, AT1G49590, AT1G50410, AT1G54440, AT1G62970, AT2G16490, AT2G42940, AT3G06520, AT3G20010, AT3G29375, AT3G31900, AT3G32280, AT3G32330, AT3G54760, AT4G01180, AT4G01780, AT4G16810, AT4G24970, AT5G09540, AT5G11470, AT5G35910,
AT5G50780, AT5G59390, ATMS1, CHR1, chr31, CHR34, CHR38, CHR40, CHR42, CMT3, DMS11, DMS3, DRD1, DRM1, DRM2, DRM3, EDA16, EDM2, EIP9, emb1220, EMB2770, EMF2, FDM1, FDM2, FDM3,
FDM4, FDM5, FIS2, FVE, HAG2, HDA6, HOG1, IBM1, IDN2, KTF1, MET1, NERD, NRPB9B, NRPD2A, RDM1, RDM4, ROS4, SHH1, SUVH2, SUVH9, SUVR1, SUVR2, SUVR4, VIM1, VRN2

Identifier: GO:0140719
Synonyms: constitutive heterochromatin assembly
Parent terms: is a heterochromatin formation
Child terms with annotated genes: DNA methylation-dependent constitutive heterochromatin formation (70); pericentric heterochromatin formation (1); subtelomeric heterochromatin formation (1); transposable element silencing by heterochromatin formation (6)
